Organism: Homo sapiens
Source: MSigDB 2026.2.Hs, Human Phenotype Ontology

Members (163):
SPIB, HSD3B7, PIK3R5, TSHB, VMA12, RAI1, SERAC1, DYRK1B, SNORD115-1, VMA22, B4GALT1, PHKG2, APOA1, MAGEL2, LDLRAP1, APOB, HTT, ABCA1, NUP107, BBS12, IFT56, ALMS1, KIF12, HERC2, ARL6,
ABCG8, CAV1, CETP, POU2AF1, CYP7A1, CEP290, IFT172, APOC3, BBS10, TAFAZZIN, LMNA, SLC7A7, ABCG5, BBS5, TNFSF15, ALB, SCAPER, ATP6AP1, UBE3B, IFT74, IL12A, CYP27A1, GALNT2, PSMB8, MSMO1,
SLC37A4, LDLR, NPHP1, PEX12, EMD, CYP7B1, APOA5, AIP, TRIM32, NPHS1, GALK1, BUD13, CELA2A, LRP6, EBP, CEP19, NGLY1, PWRN1, TTC8, TNPO3, MMEL1, NSDHL, MTTP, GHR, PWAR1,
DHCR24, APTX, SETX, PHKB, PCYT1A, SMPD1, ALG12, SAR1B, IRF5, PSAP, BBS1, LIPA, FLCN, CAV3, SYNE2, APOA4, BBIP1, MKRN3, MKS1, FHL1, GPR101, ABCA2, ALG9, PPP1R17, OCRL,
ABCB4, NPAP1, IFT27, IL12RB1, SDCCAG8, APOC2, RSPO1, SCARB2, TMEM43, SCLT1, LZTFL1, NEUROG3, LIPC, ATAD3A, CFAP418, TBCK, GBA1, TTPA, SNORD116-1, PCSK9, MKKS, BBS2, UBR1, MYO5B, EPHX2,
MEF2A, FDFT1, ANGPTL3, SYNE1, WDPCP, DGAT1, TBL1X, SLC25A36, DIO1, BBS4, MEG3, CYP11A1, PLAAT3, GPIHBP1, LCAT, RTL1, BBS9, PNKP, DLK1, APOA2, PYGL, SC5D, DHCR7, SLC2A3, PNLIP,
CREB3L3, APOE, BBS7, PPARG, LAMB1, SLC25A13, PHKA2, TDP1, JAG1, ALG6, COG4, LPL, PMM2

Set: HP_ABNORMAL_CIRCULATING_CHOLESTEROL_CONCENTRATION
Abnormal circulating cholesterol concentration. Any deviation from the normal concentration of cholesterol in the blood circulation. []
Exact source: HP:0003107
